Pax9 (paired box 9)
Mus musculus, DoRothEA, low-confidence levels D and E

Confidence scale: A (highest, curated) to E (lowest, predicted from motifs or co-expression)

Confidence E, positive mode of regulation (497):
Snx25, 1110032F04Rik, Zfp953, Nqo2, Gtf2h2, Six2, Timm23, Nfe2l2, Adgrg1, Dpp4, Kdm4c, Tfeb, Lonp2, Mrgprx2, Cyb5r2, Ptk6, Dhx30, Slc29a3, Trp63, Lmo7, Ceacam10, Slfn2, Ing1, Tab1, Selenoi,
Ccdc190, Cwc22, Kdm5b, Rhbdl1, Tgfbr1, Gls2, Or5b96, Rab11fip5, Lrfn3, Ceacam1, Zfp820, Prmt9, Slbp, Ido2, Mrgpra9, Wdr18, Axl, Zfp942, Zfp738, Txndc9, Scel, Tfap2a, Zfp760, Zfp944, Slfn1,
Zbtb17, Trmt1, Cdon, Ninl, Tmem237, Zfp986, Hexd, Mms19, Mrgpra2b, Epn3, Mpzl3, Irf6, Rab31, Ctps1, Gpx1, Mcm6, Misp3, Fyb2, Clcn3, Adar, Card11, Rapgef5, Ceacam2, Lrrtm2, Dstn,
Ssu72, Snapc1l, Thap3, Klk11, Hoxb7, Cystm1, Lims1, Prkrip1, Il31, Gadd45b, Rnf149, Upf3a, Myh7b, Smpd3, Crcp, Hrob, Gad1, Or5b104, Smim15, Trpm2, Actn2, Or5b113, Cdv3, Or5b109, Zfp989,
Zfp36l1, Camta1, Sh2d4b, Dmpk, Arhgef33, Tesk1, Tmem132c, Sec61a1, Angptl4, Hnrnpf, Or5b101, Htt, Calml3, Ern2, Mrgpra3, Prss3, Mmp24, Srl, Tgfbrap1, Zfp990, Rabggta, Tmem120a, Nr1i2, Zfp991, Glt1d1,
Zfp943, Abcd4, Mal, Or5b100, Tfap2c, Adap1, Tmod3, Sh2d5, Or5b3, Sec61g, Tmprss2, Mov10l1, Polk, Ehf, Mrgpra6, Haus6, Phtf2, Pdcd2, Ppp1r10, Fstl4, Lrrc56, Morn4, Foxn1, Nos1, Ccdc88c,
Fzd7, Bltp3a, Xlr5a, Eya2, Cep44, Sult1b1, Hyal1, Sntb1, Cyp2a12, Jund, Ctu1, Zfp987, Cdh11, Tubb3, Med27, Fkbp10, Pde6b, Fam124a, Tbl2, Zfp985, Hk1, Usp18, Mgat4d, Il3, Gprin2,
Klk13, Kcnn1, Zfp457, Abhd17c, Umad1, Grhl2, Mrgpra4, Krt4, Marchf2, Pask, Zfp980, Zbtb20, Gstz1, Il20ra, Or5b106, Zfp947, Cenpi, Dph1, Spink5, Npy, Hcfc1r1, Nlrc5, Slc8b1, Try10, Zfp534,
Ofd1, Cfap43, Slc23a2, Tmem242, Snapc1, Col1a1, Trap1, Fastkd2, Uimc1, Lhx6, Atp2c1, Adgrd1, Hs1bp3, Or5b112, Plscr4, Tspo, Klk12, Zfp992, Zfp978, Ablim2, Adora1, Cfap20dc, Ptprc, Pnma3, Lctl,
Psph, Zfp946, Hsf4, Mrgprx1, Clec4n, Sting1, Ngly1, Trappc2, Uxs1, Cxxc1, Cplx1, Xtbd1, Myoc, Pomt2, Rph3a, P3h4, Crtam, Cpne6, Rab25, Mrgprb5, Pak1, Fgf16, Slc35e2, Pdcl2, Ptafr,
Bcar3, Rrp12, Rhcg, Prdm8, Garin1b, Trim67, Brms1l, Or5b111, Acss2, Trim28, Mybpc1, Fzr1, Cdc20, Bud13, Tmem91, Stn1, Eif3i, Qsox2, Tcf24, Gmpr, G0s2, Hoxc11, Amigo3, Smim14, Or5b102,
Efcab5, Flywch1, Etl4, Ly86, Csnk1g2, Rpl19, Zfp984, Matcap2, Aadat, Fbxw11, Ttc6, Blnk, Atp1a4, Ywhaz, Eif5b, Pgs1, Klf13, Adgrf3, Scrib, Ubtd1, Mmp19, Plekhs1, Dapk1, Smad7, Xlr5c,
Gpr87, Pnma5, Ero1b, Kctd15, Agps, Cecr2, Sec16a, Osbpl6, Try4, Ccdc177, Taar2, Ppp1r3b, Mrgprb1, Megf11, Tmem156, Cp, Ssbp1, Crybg1, Dll3, Slc4a1ap, Tex22, Frmd3, Gtf2h4, Ano5, Plekhf1,
Or5b108, Armc9, Pkm, Rnf31, Rnf157, Ntn1, Crnn, Syngr1, Or5b97, Mrgprb4, Iars1, Smim7, Tmem218, Rnf103, Nsun3, Mrgpra2a, Nrp2, Arl1, Cysrt1, Best3, Kcnk10, Rnf144a, Trappc10, Dhrs13, Zfp979,
Sdr16c5, Cyfip1, Cox4i2, Samm50, Scube2, Dcaf6, Pus1, Foxred1, Or5b107, Defb23, Zbtb18, Ptpdc1, Scgb2a2, Gpt2, Alkbh5, Ctdp1, Mrgpra1, Anks1, Rnps1, Dtx2, Zfp558, Ier3, Pknox1, Tex101, Mrgprb2,
Tmem38a, Zfp945, Grik3, Fcrlb, Rgs2, Fgf2, Gdnf, Liph, Trim26, Mucl3, Gorasp2, Zfp981, Spaca1, Flrt1, Bfsp1, Trim29, Akt2, Mrgprb8, Mettl13, Hoxa11, Xlr5b, Kalrn, Brwd3, Tmprss11d, Etfbkmt,
Sema3e, Acvr1, Flvcr1, Heyl, Chrdl1, Agbl5, Zc3h18, Calm1, Plekha7, Tepsin, Sox7, Dusp9, Slfn3, Zfp595, Mc1r, Atg16l1, Pkp3, Fam151b, Ubr2, Xpnpep1, Tmem184a, Serpinb13, Pdk3, Morf4l1, Tspan8,
Rab3a, Rpusd3, Hhatl, Ncoa4, Tnfrsf13c, Mical3, B9d2, Cds1, Tmc5, Try5, AI661453, Slc25a36, Or52d1, Ddx19b, Zfp993, Mrgprb3, Frem1, Ecm1, Slfn4, Unc13a, Tmub1, Sprr3, Cacng5, Atp2a2, Slc6a13,
Slc15a4, Foxd3, C1qa, Amn, Prss1, Kif1a, Prss2, C1qtnf1, C2cd4c, Usb1, Zfp988, Cyp2a22, Or5b105, Pdlim7, Myrf, Adora2b, Ms4a8a, Zfp995, Gramd1a, Rcor3, Rps6, Icam2, Mier2, Klk6, Tgm3,
Socs5, Nkain2, S100a2, Lfng, Clca4b, Rhobtb1, Tmem44, Nipsnap3b, Capn1, Zfp994, Ablim1, Rnf223, Cog3, Krtap5-2, Inhbc, Pitx1, Grina, Dhdds, Clca4a, Ddx19a, Rex2, Sult2b1
